# HLA-B

Organism: Homo sapiens
Source: miEAA, NPInter mature

microRNAs (62):
- hsa-miR-3150a-3p
- hsa-miR-376a-5p
- hsa-miR-103b
- hsa-miR-1293
- hsa-miR-7-2-3p
- hsa-miR-3166
- hsa-miR-130a-3p
- hsa-miR-4330
- hsa-miR-2116-3p
- hsa-miR-626
- hsa-miR-3065-3p
- hsa-miR-518c-3p
- hsa-miR-135b-3p
- hsa-miR-936
- hsa-miR-26b-3p
- hsa-miR-27b-3p
- hsa-miR-10b-3p
- hsa-miR-539-5p
- hsa-miR-181d-5p
- hsa-miR-548p
- hsa-miR-152-3p
- hsa-miR-148a-3p
- hsa-miR-1301-3p
- hsa-miR-4251
- hsa-miR-30a-3p
- hsa-miR-148b-3p
- hsa-miR-4261
- hsa-miR-764
- hsa-miR-222-3p
- hsa-miR-3138
- hsa-miR-27a-3p
- hsa-miR-4282
- hsa-miR-181a-3p
- hsa-miR-570-3p
- hsa-miR-1266-5p
- hsa-miR-301b-3p
- hsa-miR-1299
- hsa-miR-4271
- hsa-miR-23b-3p
- hsa-miR-608
- hsa-miR-199b-3p
- hsa-miR-580-3p
- hsa-miR-3127-5p
- hsa-miR-7-1-3p
- hsa-miR-128-3p
- hsa-miR-541-3p
- hsa-miR-30e-3p
- hsa-miR-4262
- hsa-miR-301a-3p
- hsa-miR-654-3p
- hsa-miR-3129-5p
- hsa-miR-513a-3p
- hsa-miR-30d-3p
- hsa-miR-495-3p
- hsa-miR-4320
- hsa-miR-32-3p
- hsa-miR-615-3p
- hsa-miR-199a-3p
- hsa-miR-181c-3p
- hsa-miR-181b-5p
- hsa-miR-23a-3p
- hsa-miR-142-3p
